Compound: JAK3 INHIBITOR II
Species: Homo sapiens
Database: DGIdb

Targets (5):
- ALK (ALK receptor tyrosine kinase): CIViC
- EGFR (epidermal growth factor receptor): inhibitor; GuideToPharmacology
- JAK1 (Janus kinase 1): inhibitor; GuideToPharmacology
- JAK2 (Janus kinase 2): inhibitor; DTC, GuideToPharmacology
- JAK3 (Janus kinase 3): inhibitor; GuideToPharmacology
